Organism: Bos taurus
Source: Gene Ontology annotations
Aspect: biological process
Further genes annotated only to more specific terms: 1759
Evidence codes: ISS sequence or structural similarity

Genes annotated directly (1):
- DXO (decapping exoribonuclease): involved in, ISS

GO term: nucleic acid metabolic process
Any cellular metabolic process involving nucleic acids.
Identifier: GO:0090304
Parent terms: is a nucleobase-containing compound metabolic process; is a macromolecule metabolic process
Child terms with annotated genes: DNA metabolic process (490); RNA metabolic process (1332); nucleic acid biosynthetic process (1246); nucleic acid catabolic process (161)
